Organism: Homo sapiens
Source: Harmonizome dataset Pathway Commons Protein-Protein Interactions
Set type: interacting protein
Association: protein-protein associations from low-throughput or high-throughput protein-protein interaction data
Measurement: association by data aggregation

Genes (4):
APP, BAG6, ITK, LCK

Gene set: HAVCR2
hepatitis A virus cellular receptor 2. The protein encoded by this gene belongs to the immunoglobulin superfamily, and TIM family of proteins. CD4-positive T helper lymphocytes can be divided into types 1 (Th1) and 2 (Th2) on the basis of their cytokine secretion patterns. Th1 cells are involved in cell-mediated immunity to intracellular pathogens and delayed-type hypersensitivity reactions, whereas, Th2 cells are involved in the control of extracellular helminthic infections and the promotion of atopic and allergic diseases. This protein is a Th1-specific cell surface protein that regulates macrophage activation, and inhibits Th1-mediated auto- and alloimmune responses, and promotes immunological tolerance. [provided by RefSeq, Sep 2011] (NCBI Entrez Gene Database, 84868)
Link: http://www.ncbi.nlm.nih.gov/gene/84868
